urocanate hydratase activity
Rattus norvegicus, Gene Ontology annotations

Catalysis of the reaction: 4-imidazolone-5-propanoate + H+ = trans-urocanate + H2O.

Identifier: GO:0016153
Parent terms: is a hydro-lyase activity
Aspect: molecular function
Evidence codes: IBA biological aspect of ancestor; IEA electronic annotation; ISO sequence orthology

Genes annotated directly (1):
- Uroc1 (urocanate hydratase 1): enables, IEA; IBA; ISO
